EWS502
Homo sapiens, Enrichr library DepMap CRISPR GeneDependency CellLines 2023

Set type: genes whose CRISPR knockout reduces the fitness of a cancer cell line
Resource: https://depmap.org/

Genes (502):
MLX, TADA2A, ATP1B3, MRPL12, POU2F1, C8orf33, TIPRL, GTPBP2, SRSF4, C9orf78, MRPS18B, MRPS31, COX10, NSMCE2, FAM168A, ELAVL1, PTCD1, RILP, COA3, XRCC2, POLG, ENPP7, GCSH, KIF15, COXFA4,
ADPRS, TFB1M, H2AC8, KAT2A, UMPS, CXCL2, GOT2, SLC25A38, RBM10, RICTOR, TCERG1, TMSB10, PLEC, DDA1, HID1, RANBP3, HK2, ELOF1, PCM1, ZNF658, TEDC2, CDH11, OST4, UBE4B, NAF1,
CNIH4, NDE1, LEO1, GNG5, CA5A, IRS2, SLC25A41, CACYBP, SLC25A26, MZT2A, NDUFA9, RARS2, KDM8, RTN4IP1, ATIC, C2orf68, SLC20A1, GLRX3, MTHFD1, FBLIM1, MBTPS2, PFAS, KLF16, UBALD2, DSCC1,
LSM12, ABHD17A, MMGT1, JMJD6, CHCHD3, MAST2, RANBP1, NIPBL, SMPD4, KNTC1, SOX2, DDN, LENG1, NR2C2AP, DNAJB11, TRUB2, FPGS, BRD7, MRPL24, KRTAP5-3, H2AC25, GTPBP1, ENSA, COX11, ACSL3,
KRTAP5-1, STAG1, PIM3, SP2, GATC, PDCL3, CARM1, MRPL48, DHX30, STN1, NDUFAF3, MYG1, CEPT1, MRPL44, NSUN4, RBSN, RAB10, NFATC2IP, ASNSD1, MRE11, SLC35D1, COQ7, MYO1H, WDR48, MRPL15,
MRPL22, UBAP2L, SLC25A5, SAFB, OCLN, DLST, UBA6, KRTAP10-9, UQCRB, NME2, PTMS, CUL2, SLC30A9, NCLN, HEMK2, POLG2, SEPSECS, METTL1, CCDC137, NDUFV1, ATAD2, NFE2L1, EDC4, C1QBP, VPS4A,
NUP58, HIGD2A, LARS2, PRDM10, SDHB, MRPL28, JAZF1, PNKP, MRM2, GLRX5, USP30, SCNM1, HNRNPA1, POLR1G, MRPS35, TWF1, PTGER3, TXNRD1, ZRANB2, SCAF4, CEP131, PIK3R4, PTTG1, MRPL18, CAB39,
TKT, ATP5ME, MRPS26, FUS, PRORP, ANKRD49, CARS2, NPB, ZNF263, SETDB1, INHBE, NDUFS1, PET117, NDUFB4, FBXO11, CNOT9, CHD8, LIG1, EMC1, THUMPD1, IBA57, ADAM11, KPNA4, CWC25, PIGH,
REM1, CAD, DCPS, ATP5MC2, NPEPPS, CAMLG, GPI, DHODH, TUBD1, MTG1, SIGLEC11, TUBG2, RRAGA, LAMTOR4, ASPM, MRPL3, MRPL46, SLC16A1, DDX19A, MRPS2, STAMBP, DNAJC19, TXNDC17, DNAJA1, SRRM2,
PPP4R3A, ELOA, CDC42SE1, UQCRQ, SH3GL1, OR6C6, NCOA6, TUFM, CENPP, OXSM, AGAP2, VOPP1, MRPL58, CYC1, SDHA, MRPL20, NDUFB5, RNASEH2A, ARF6, TEFM, DARS2, MCMBP, DUXA, DDI2, EP300,
PC, RHOA, RNF123, FH, BTAF1, LIG3, GART, HARS2, RCC1L, MRPS7, EPC2, TRIM28, MAPRE1, CPOX, UROS, TRMT10C, KIFBP, TDP2, MALL, MIPEP, PRRC2A, MIOS, MPP2, OR10C1, EEFSEC,
VCF2, MTFMT, APH1A, NDUFA6, IGF1R, ZC3H13, MRPL2, FOXK1, MRPS18C, EHMT2, PPCDC, WARS2, RELA, ZNF730, FARS2, MANF, MAPKAP1, H3-4, COASY, RPUSD4, SLC39A10, ITGAV, PDCD5, AARS2, TIPARP,
SLC7A6, G6PD, COA6, COX4I1, SLC4A7, CRYGD, PRADC1, ERAL1, PGLS, ZEB2, MRPS25, PAPOLA, UBE2V1, MINDY2, GOLGA8R, NGLY1, KRT83, NOA1, DYNLT4, DPH2, PDZK1, ZNF593, SPCS1, BCS1L, POT1,
ANKRD65, TEN1, ZFC3H1, CHTF18, NDUFB8, USP18, CYP27B1, GLI4, VTI1B, CHTF8, LUC7L2, MED7, PDCD6IP, NAMPT, LENG8, MIB1, MRPS6, FLI1, BCAP31, BRCA2, ZMYND8, ZNF143, SUPT3H, WDR59, FDFT1,
METTL15, ATP2C1, MRPL14, ADAT3, ST6GAL2, LARP4, TEDC1, ORC3, TRIM8, THAP5, FURIN, NDUFA5, CIT, ZNF236, PARL, MICOS10, HUS1, LSM14A, ASH2L, MRPL50, SLC3A2, CPLANE2, SSX5, GATB, PTAR1,
NSMCE4A, COX5B, SLC2A1, PYURF, LRRC37A3, PPIH, NDUFA8, NDUFA2, COX6B1, RNF216, QRSL1, POLE3, SEPHS2, NMNAT1, CDIN1, MAF1, ADH5, ADNP, COQ2, ETV6, HNRNPF, DNLZ, HECTD1, UBE2J2, PDZD4,
TSLIG3B, PFDN4, TPRKB, UGP2, AHCYL1, SYNCRIP, ATP23, FASN, ENO1, MRPL19, TWNK, GET4, TSPYL5, KIF14, NDUFS2, LCE3A, THOC6, TUBB4B, CTAGE9, TSC22D2, KRAS, PEX11B, DOLK, EARS2, FKBP1A,
PPP6R3, PRKAG1, GCN1, MYBL2, COIL, BAP1, TMEM276, GET1, ERCC4, SRSF5, COA7, TFAP4, SSBP3, NSMCE1, SFTPB, DSTN, ADAT2, HDGFL2, ARID2, NISCH, STT3A, DROSHA, GJA3, ATP5MG, HNRNPA1L2,
OR8A1, PSTK, DAZAP1, YTHDF2, SAMD4B, METTL17, CBX1, UBR5, IMPDH1, PDPR, MBD6, AP3B1, LAGE3, KIFC1, HMGN1, POLE4, IPO5, PYM1, RNASEH2C, UBE2Z, SLC38A2, AJM1, HSD17B10, UQCR10, CCDC78,
DICER1, PDSS1, HMBS, PRUNE1, MON2, RNF26, UBE2S, MRPL17, MRPL23, DHX40, HOXD11, ADSS2, AASDHPPT, EIF4H, OR2T2, FOXO3, DPH6, PGM3, SVBP, VPS36, TUBE1, MAP2K2, CEP97, KIF22, TSFM,
RTRAF, AIFM1
